US10174026, Example 2
Homo sapiens, Probes & Drugs

Targets (4):
- KDM4A (lysine demethylase 4A): biochemical pActivity 6.26
- KDM4C (lysine demethylase 4C): biochemical pActivity 6.26
- KDM5B (lysine demethylase 5B): biochemical pActivity 6.26
- KDM5A (lysine demethylase 5A): biochemical pActivity 6.26
